Organism: Homo sapiens
Source: MSigDB 2026.2.Hs, GO biological process

Members (6):
CTU1, CTU2, MOCS3, MPST, TRMU, URM1

Gene list: GOBP_TRNA_THIO_MODIFICATION
tRNA thio-modification
Exact source: GO:0034227
